Organism: Mus musculus
Source: Rat Genome Database disease ontology annotations
Evidence codes: IEP expression pattern; IMP mutant phenotype; ISO sequence orthology

Genes annotated directly (64):
- Lcn2 (lipocalin 2): ISO PMID:31539545
- Pde10a (phosphodiesterase 10A): ISO PMID:29215295
- Ppp3r2 (protein phosphatase 3, regulatory subunit B, alpha isoform (calcineurin B, type II)): ISO PMID:20713027
- Cit (citron): ISO PMID:12503083
- Ntrk2 (neurotrophic tyrosine kinase, receptor, type 2): ISO PMID:10925157
- Pdyn (prodynorphin): ISO PMID:12626770
- Ncstn (nicastrin): IEP PMID:18240300
- Lama1 (laminin, alpha 1): ISO from CTD PMID:25668593
- Sox2 (SRY (sex determining region Y)-box 2): treatment, ISO PMID:26296359
- Ccng1 (cyclin G1): treatment, ISO PMID:18612315; ISO PMID:24398934
- Wnt3a (WNT family member 3A): treatment, ISO PMID:26296359
- Ocln (occludin): ISO from CTD PMID:25668593
- Cxcl12 (C-X-C motif chemokine ligand 12): ISO PMID:27614125
- Casp8 (caspase 8): disease progression, ISO PMID:12172380 | severity, ISO PMID:15307896
- Drd2 (dopamine receptor D2): treatment, ISO PMID:24047867
- Mettl14 (methyltransferase 14, N6-adenosine-methyltransferase subunit): ISO PMID:31992337
- Cd163 (CD163 antigen): ISO PMID:22583855
- Ngf (nerve growth factor): treatment, ISO PMID:26285082
- Phactr1 (phosphatase and actin regulator 1): treatment, IMP PMID:36571365
- Tph2 (tryptophan hydroxylase 2): ISO PMID:25525686
- Th (tyrosine hydroxylase): ISO PMID:25525686
- Cyp2d22 (cytochrome P450, family 2, subfamily d, polypeptide 22): treatment, ISO PMID:26068867
- Fubp1 (far upstream element (FUSE) binding protein 1): ISO PMID:23797733
- Ppp3r1 (protein phosphatase 3, regulatory subunit B, alpha isoform (calcineurin B, type I)): ISO PMID:20713027
- Drd1 (dopamine receptor D1): treatment, ISO PMID:24047867
- Nr3c1 (nuclear receptor subfamily 3, group C, member 1): ISO PMID:30638118; ISO PMID:36637480
- Tgfb1 (transforming growth factor, beta 1): treatment, ISO PMID:28433746
- Adam10 (a disintegrin and metallopeptidase domain 10): ISO PMID:22489706
- Capn2 (calpain 2): ISO PMID:9469158 | severity, ISO PMID:15307896
- Capn1 (calpain 1): ISO PMID:9469158 | severity, ISO PMID:15307896
- Parp1 (poly (ADP-ribose) polymerase family, member 1): ISO from CTD PMID:15829224
- Itgb1 (integrin beta 1 (fibronectin receptor beta)): ISO from CTD PMID:25668593
- Ctnnb1 (catenin beta 1): treatment, ISO PMID:26296359
- Mmp9 (matrix metallopeptidase 9): ISO from CTD PMID:25668593
- Cd8a (CD8 subunit alpha): IEP PMID:31383034
- Hsp90aa1 (heat shock protein 90, alpha (cytosolic), class A member 1): treatment, ISO PMID:39855313
- Rela (Rela proto-oncogene, NFKB subunit): ISO from CTD PMID:25668593
- Bad (BCL2-associated agonist of cell death): treatment, ISO PMID:24582457
- App (amyloid beta precursor protein): ISO PMID:24595328 | treatment, ISO PMID:29320530
- Nmnat1 (nicotinamide nucleotide adenylyltransferase 1): ISO from CTD PMID:27822499
- Nfe2l2 (nuclear factor, erythroid derived 2, like 2): ISO PMID:30855558
- Nox1 (NADPH oxidase 1): ISO PMID:27614125
- Icam1 (intercellular adhesion molecule 1): ISO from CTD PMID:28642177
- Lamp2 (lysosomal-associated membrane protein 2): ISO PMID:28365875
- Fto (FTO alpha-ketoglutarate dependent dioxygenase): ISO PMID:31992337
- Mmp2 (matrix metallopeptidase 2): ISO PMID:27614125
- Ptgs2 (prostaglandin-endoperoxide synthase 2): ISO from CTD PMID:28642177
- Mir155 (microRNA 155): IMP PMID:28804446
- Mapt (microtubule-associated protein tau): ISO PMID:24595328; ISO PMID:26484783; ISO PMID:26729399; 1 more | disease progression, ISO PMID:31853971 | treatment, ISO PMID:25771151
- Il1b (interleukin 1 beta): ISO from CTD PMID:28642177
- Tnf (tumor necrosis factor): ISO from CTD PMID:28642177
- Nos2 (nitric oxide synthase 2, inducible): ISO from CTD PMID:28642177
- Gnal (guanine nucleotide binding protein, alpha stimulating, olfactory type): ISO PMID:29215295
- Ahr (aryl-hydrocarbon receptor): ISO PMID:27506546
- Ube4b (ubiquitination factor E4B): ISO from CTD PMID:27822499
- Casp9 (caspase 9): disease progression, ISO PMID:12172380 | severity, ISO PMID:15307896
- Trp53 (transformation related protein 53): treatment, ISO PMID:27553877
- Gria1 (glutamate receptor, ionotropic, AMPA1 (alpha 1)): ISO PMID:30638118
- Casp3 (caspase 3): ISO PMID:27614125 | severity, ISO PMID:15307896
- Bid (BH3 interacting domain death agonist): disease progression, ISO PMID:12172380 | severity, ISO PMID:15307896
- Bdnf (brain derived neurotrophic factor): ISO PMID:10925157
- Cxcl10 (C-X-C motif chemokine ligand 10): treatment, IEP PMID:26435412
- Psen1 (presenilin 1): IEP PMID:18240300
- Mpo (myeloperoxidase): ISO from CTD PMID:25668593

Further genes annotated to more specific terms (7):
Il6, Pycard, Ptger2, Ptgs1, Drd3, C3, Drd4

Disease: traumatic brain injury
A brain disease that is characterized by brain dysfunction caused by an outside force, usually a violent blow to the head.
Identifier: DOID:0081292
Synonyms: Brain Trauma; brain traumas; TBI (Traumatic Brain Injury); Traumatic Brain Injuries; Traumatic Encephalopathies; traumatic encephalopathy
Parent terms: is a Brain Injuries
Child terms with annotated genes: Brain Contusion (6); Brain Concussion (7)
